Phenotype: viable (part 8 of 12)
Species: Saccharomyces cerevisiae S288C
Database: Saccharomyces Genome Database phenotype annotations
Description: The ability to grow under standard growth conditions. For S. cerevisiae, this means that visible colonies are formed from single cells on complete glucose medium (YPD) plates at 30 deg C under normal atmospheric conditions.
Identifier: APO:0000113
Parent terms: is a essentiality
Child terms with annotated genes: viable (doxorubicin) (1); viable (glucitol) (1); viable (calcium dichloride) (1)
Aspect: observable

Genes whose perturbation gives this phenotype, continued:
- NEL1: null, systematic mutation set PMID:12140549
- YNCH0009C: null, systematic mutation set PMID:24453985
- CTM1 (cytochrome c lysine N-methyltransferase): null, systematic mutation set PMID:12140549
- YDR445C: null, systematic mutation set PMID:12140549
- PFK27: null, systematic mutation set PMID:12140549
- STE3: null, systematic mutation set PMID:12140549
- SUL2: null, systematic mutation set PMID:12140549
- HYP2: null, classical genetics PMID:1903841
- HPC2: null, classical genetics PMID:1406694; null, systematic mutation set PMID:12140549; null, classical genetics PMID:12524332
- YPR014C: null, systematic mutation set PMID:12140549
- SPR3: null, systematic mutation set PMID:12140549
- MRPS9: null, systematic mutation set PMID:12140549
- HER1: null, systematic mutation set PMID:12140549; null, classical genetics PMID:11274415
- SWT1: null, systematic mutation set PMID:12140549
- NHP6B: null, classical genetics PMID:8139543
- YBR053C: null, systematic mutation set PMID:12140549
- AAT1 (aspartate transaminase AAT1): null, systematic mutation set PMID:12140549
- YNL277W-A: null, systematic mutation set PMID:16510898
- YOL050C: null, systematic mutation set PMID:12140549
- HMO1 (Hmo1p): null, systematic mutation set PMID:12140549
- YFL012W: null, homozygous diploid, systematic mutation set PMID:11470404
- MAY24: null, systematic mutation set PMID:12140549
- YJL132W: null, systematic mutation set PMID:12140549
- BZZ1: null, systematic mutation set PMID:12140549
- GRE3 (trifunctional aldehyde reductase/xylose reductase/glucose 1-dehydrogenase (NADP(+))): null, classical genetics PMID:11306085; null, systematic mutation set PMID:12140549
- SLA1: null, systematic mutation set PMID:12140549
- MMS22 (Mms22p): null, systematic mutation set PMID:12140549
- PUT1: null, systematic mutation set PMID:12140549
- PEX10: null, systematic mutation set PMID:12140549
- YGL217C: null, systematic mutation set PMID:12140549
- YOR121C: null, systematic mutation set PMID:12140549
- APL2: null, systematic mutation set PMID:12140549
- UBA4: null, systematic mutation set PMID:12140549
- YBL053W: null, systematic mutation set PMID:12140549
- MUS81: null, homozygous diploid, systematic mutation set PMID:11470404; null, systematic mutation set PMID:12140549
- AFI1: null, systematic mutation set PMID:12140549; null, classical genetics PMID:18397879
- RPA49: null, classical genetics, permissive temperature (30°C) PMID:9121426; null, systematic mutation set PMID:12140549
- RLF2: null, classical genetics PMID:9927445; null, systematic mutation set PMID:12140549
- YIL108W: null, systematic mutation set PMID:12140549
- MSS51: null, systematic mutation set PMID:12140549
- UBP7: null, systematic mutation set PMID:12140549
- MDM10: null, systematic mutation set PMID:12140549
- YJL163C: null, systematic mutation set PMID:12140549
- ATP17: null, systematic mutation set PMID:12140549
- ORT1 (Ort1p): null, systematic mutation set PMID:12140549
- STD1: null, systematic mutation set PMID:12140549
- SHE4: null, systematic mutation set PMID:12140549
- YOL075C: null, systematic mutation set PMID:12140549
- NPP2: null, homozygous diploid, systematic mutation set PMID:11470404; null, systematic mutation set PMID:12140549; null, classical genetics PMID:16278456
- DAN1: null, systematic mutation set PMID:12140549
- CAD1: null, classical genetics PMID:8226890; null, classical genetics PMID:8360174; null, systematic mutation set PMID:12140549
- RAV1: null, systematic mutation set PMID:12140549
- YDL086W: null, systematic mutation set PMID:12140549
- IES3: null, systematic mutation set PMID:12140549
- MIY2: null, systematic mutation set PMID:12140549
- DIA3: null, systematic mutation set PMID:12140549
- MCH4: null, classical genetics PMID:10407273; null, systematic mutation set PMID:12140549
- VTH1: null, systematic mutation set PMID:12140549
- RPS25B: null, systematic mutation set PMID:12140549
- MRP51: null, systematic mutation set PMID:12140549
- RTK1: null, systematic mutation set PMID:12140549
- IMD1: null, classical genetics PMID:12746440
- DAL80: null, systematic mutation set PMID:12140549
- ROT1: null, classical genetics, YPD plus sorbitol (0.6 M) PMID:15470097
- ALG6: null, systematic mutation set PMID:12140549
- IGO1: null, systematic mutation set PMID:12140549
- SPL2: null, systematic mutation set PMID:12140549
- MNN1 (alpha-1,3-mannosyltransferase MNN1): null, systematic mutation set PMID:12140549
- SEC72: null, classical genetics PMID:8051213; null, systematic mutation set PMID:12140549
- TRM10: null, systematic mutation set PMID:12140549
- RAD27 (multifunctional nuclease RAD27): null, systematic mutation set PMID:12140549
- YPL068C: null, systematic mutation set PMID:12140549
- ALE2 (Ale2p): null, systematic mutation set PMID:12140549
- ERG4: null, systematic mutation set PMID:12140549
- CRF1 (Crf1p): null, systematic mutation set PMID:12140549
- VPS30: null, systematic mutation set PMID:12140549
- LYP1: null, systematic mutation set PMID:12140549
- PEX15: null, systematic mutation set PMID:12140549
- STP22: null, systematic mutation set PMID:12140549
- HHY1: null, systematic mutation set PMID:12140549
- YPL199C: null, systematic mutation set PMID:12140549
- RAD10: null, classical genetics PMID:3912171; null, systematic mutation set PMID:12140549
- SND1: null, systematic mutation set PMID:12140549
- PIR1: null, systematic mutation set PMID:12140549
- ORC6: unspecified, classical genetics PMID:19068484
- SED1: null, systematic mutation set PMID:12140549
- COX14 (Cox14p): null, classical genetics PMID:7797555; null, systematic mutation set PMID:12140549
- YBR182C-A: null, systematic mutation set PMID:16510898
- EFT1: null, classical genetics PMID:1730643; null, systematic mutation set PMID:12140549
- LSB6: null, systematic mutation set PMID:12140549; null, classical genetics PMID:12361950
- STB5: null, classical genetics PMID:11353088; null, systematic mutation set PMID:12140549
- HST3: null, systematic mutation set PMID:12140549
- DUF1 (Duf1p): null, classical genetics PMID:9559547; null, systematic mutation set PMID:12140549
- KSP1: null, systematic mutation set PMID:12140549
- VPS24: null, systematic mutation set PMID:12140549
- DCS2: null, systematic mutation set PMID:12140549
- SUP16: null, systematic mutation set PMID:24453985
- HAB1: null, classical genetics, no obvious phenotypes observed in the S288C, W303, or CEN.PK backgrounds PMID:10341424; null, systematic mutation set PMID:12140549
- MRPL37: null, systematic mutation set PMID:12140549
- MVP1: null, systematic mutation set PMID:12140549
- RAD14: null, systematic mutation set PMID:12140549
- STP3: null, systematic mutation set PMID:12140549
- KAP114: null, systematic mutation set PMID:12140549
- PAL1: null, systematic mutation set PMID:12140549
- NGR1: null, systematic mutation set PMID:12140549
- RRT2: null, systematic mutation set PMID:12140549
- AHC1: null, systematic mutation set PMID:12140549
- MRPL27: null, systematic mutation set PMID:12140549
- SEY1: null, systematic mutation set PMID:12140549
- PTR2: null, systematic mutation set PMID:12140549
- YNR048W: null, systematic mutation set PMID:12140549
- ALT1: null, systematic mutation set PMID:12140549
- BUD4: null, systematic mutation set PMID:12140549
- YMR247W-A: null, systematic mutation set PMID:16510898
- NDE2: null, classical genetics PMID:9696750; null, systematic mutation set PMID:12140549
- APE1: null, systematic mutation set PMID:12140549
- YNL193W: null, systematic mutation set PMID:12140549
- LEU3: null, systematic mutation set PMID:12140549
- CCW12: null, systematic mutation set PMID:12140549
- OST4: null, systematic mutation set PMID:12140549; null, systematic mutation set PMID:20413493
- MLF3 (Mlf3p): null, systematic mutation set PMID:12140549
- HXT4: null, systematic mutation set PMID:12140549
- YNL165W: null, systematic mutation set PMID:12140549
- OSH7: null, classical genetics PMID:11238399
- YIR020W-A: null, systematic mutation set PMID:12140549
- FPR2: null, classical genetics PMID:9371805; null, systematic mutation set PMID:12140549
- GTO1: null, systematic mutation set PMID:12140549
- VPS8 (CORVET complex membrane-binding subunit VPS8): null, systematic mutation set PMID:12140549
- ARO3: null, systematic mutation set PMID:12140549
- CTS1: null, classical genetics PMID:1918080; null, systematic mutation set PMID:12140549
- AHA1: null, systematic mutation set PMID:12140549
- AFB1: null, systematic mutation set PMID:12140549
- MRPL19: null, systematic mutation set PMID:12140549
- MIH1: null, systematic mutation set PMID:12140549
- MPC2: null, systematic mutation set PMID:12140549
- YPL136W: null, systematic mutation set PMID:12140549
- BUD32: null, systematic mutation set PMID:12140549
- YMR265C (uncharacterized protein): null, systematic mutation set PMID:12140549
- PGM1: null, systematic mutation set PMID:12140549
- YCH1: null, systematic mutation set PMID:12140549
- YNCD0007C: null, systematic mutation set PMID:24453985
- INO2: null, systematic mutation set PMID:12140549
- AQY3: null, systematic mutation set PMID:12140549
- SMY2: null, systematic mutation set PMID:12140549
- YER076C (uncharacterized protein): null, homozygous diploid, systematic mutation set PMID:11470404
- SAP4: null, systematic mutation set PMID:12140549
- VLD1: null, systematic mutation set PMID:12140549
- PHR1: null, systematic mutation set PMID:12140549
- SER3: null, systematic mutation set PMID:12140549
- RAD16: null, systematic mutation set PMID:12140549
- RRD1: null, systematic mutation set PMID:12140549
- SFG1: null, systematic mutation set PMID:12140549; null, classical genetics PMID:16289536
- HAT2: null, systematic mutation set PMID:12140549
- TMC1 (Tmc1p): null, systematic mutation set PMID:12140549
- CRC1: null, systematic mutation set PMID:12140549
- TFS1: null, systematic mutation set PMID:12140549
- DOG2: null, systematic mutation set PMID:12140549
- MET8 (bifunctional precorrin-2 dehydrogenase/sirohydrochlorin ferrochelatase MET8): null, systematic mutation set PMID:12140549
- DFP4: null, systematic mutation set PMID:12140549
- VHS3: null, systematic mutation set PMID:12140549
- MAM33: null, classical genetics PMID:9559539; null, classical genetics PMID:9305894; null, systematic mutation set PMID:12140549
- RTT103: null, systematic mutation set PMID:12140549
- MIM2: null, classical genetics PMID:22467864
- TRX1 (thioredoxin TRX1): null, systematic mutation set PMID:12140549
- TOM20: null, classical genetics PMID:8223428; null, classical genetics PMID:8195170; null, classical genetics PMID:8641278
- YLR406C-A (uncharacterized protein): null, systematic mutation set PMID:16510898
- RPS18B: null, systematic mutation set PMID:12140549
- SSK1: null, systematic mutation set PMID:12140549
- MCM10 (Mcm10p): reduction of function, classical genetics PMID:16782870
- VHT1: null, classical genetics, biotin supplementation (200 ug/L) PMID:16531611
- TCB3: null, systematic mutation set PMID:12140549; null, classical genetics PMID:15141306
- EFM2: null, systematic mutation set PMID:12140549
- RCE1: null, classical genetics PMID:9065405; null, systematic mutation set PMID:12140549
- YNCO0031W: null, systematic mutation set PMID:24453985
- SSN2: null, systematic mutation set PMID:12140549
- YGR051C: null, systematic mutation set PMID:12140549
- RCH1: null, systematic mutation set PMID:12140549
- DTD1: null, systematic mutation set PMID:12140549
- SQS1 (Sqs1p): null, classical genetics PMID:10649453; null, systematic mutation set PMID:12140549; null, classical genetics PMID:11274415
- TMA64: null, homozygous diploid, systematic mutation set PMID:11470404; null, systematic mutation set PMID:12140549
- MMM1: null, systematic mutation set PMID:12140549
- PTH4 (Pth4p): null, systematic mutation set PMID:12140549
- RPL40B (ubiquitin-60S ribosomal protein eL40 RPL40B fusion protein): null, systematic mutation set PMID:12140549
- YJL175W: null, systematic mutation set PMID:12140549; null, systematic mutation set PMID:15994967
- KTD1: null, systematic mutation set PMID:12140549
- YJL068C: null, classical genetics PMID:10509023; null, systematic mutation set PMID:12140549
- CLB2: null, classical genetics PMID:1387566; null, systematic mutation set PMID:12140549
- CHA4: null, systematic mutation set PMID:12140549
- FUS3: null, systematic mutation set PMID:12140549
- RPS26B (40S ribosomal protein eS26 RPS26B): null, systematic mutation set PMID:12140549
- PDR1: null, systematic mutation set PMID:12140549
- MOH1: null, systematic mutation set PMID:12140549
- YLR285C-A: null, systematic mutation set PMID:16510898
- PRS3: null, systematic mutation set PMID:12140549; null, classical genetics PMID:15470112
- YPR172W: null, systematic mutation set PMID:12140549
- HVG1: null, systematic mutation set PMID:12140549
- YCR001W: null, systematic mutation set PMID:12140549
- PUT2: null, systematic mutation set PMID:12140549
- OSH2: null, classical genetics PMID:11238399; null, systematic mutation set PMID:12140549
- YOR072W: null, systematic mutation set PMID:12140549
- BER1: null, systematic mutation set PMID:12140549
- SAK1: null, systematic mutation set PMID:12140549
- YER097W: null, systematic mutation set PMID:12140549
- RED1: null, classical genetics PMID:3413075; null, systematic mutation set PMID:12140549
- ODC2 (mitochondrial 2-oxodicarboxylate carrier): null, systematic mutation set PMID:12140549
- SWC5: null, homozygous diploid, systematic mutation set PMID:11470404; null, systematic mutation set PMID:12140549
- TGA1: null, systematic mutation set PMID:24453985
- RPP1A: null, classical genetics PMID:1601875; null, systematic mutation set PMID:12140549
- VPS75: null, systematic mutation set PMID:12140549; null, systematic mutation set PMID:20413493
- MEP3: null, systematic mutation set PMID:12140549
- AIM3: null, systematic mutation set PMID:12140549
- UBC5: null, systematic mutation set PMID:12140549
- GCN2: null, systematic mutation set PMID:12140549
- SAM4: null, systematic mutation set PMID:12140549
- TCD1: null, systematic mutation set PMID:12140549
- RIF1: null, systematic mutation set PMID:12140549
- YOL024W: null, homozygous diploid, systematic mutation set PMID:11470404; null, systematic mutation set PMID:12140549
- SUL1: null, systematic mutation set PMID:12140549
- SEG1: null, systematic mutation set PMID:12140549
- MRPL44: null, systematic mutation set PMID:12140549
- RTC5: null, systematic mutation set PMID:12140549
- SPE3: null, systematic mutation set PMID:12140549
- YGR210C: null, systematic mutation set PMID:12140549
- COX12: null, systematic mutation set PMID:12140549
- AAD10: null, classical genetics PMID:10572264
- YDR230W: null, systematic mutation set PMID:12140549
- PCL7: null, systematic mutation set PMID:12140549
- YHR210C (aldose 1-epimerase superfamily protein): null, systematic mutation set PMID:12140549
- WSC3: null, classical genetics PMID:10028187; null, systematic mutation set PMID:12140549
- PUL4 (Pul4p): null, classical genetics PMID:11353088; null, systematic mutation set PMID:12140549
- YMR254C: null, systematic mutation set PMID:12140549
- RPS8A: null, systematic mutation set PMID:12140549
- YDR415C: null, systematic mutation set PMID:12140549
- ATX1: null, systematic mutation set PMID:12140549
- NMD5: null, classical genetics PMID:9755161
- KEX1: null, systematic mutation set PMID:12140549
- ERG28 (Erg28p): null, systematic mutation set PMID:12140549
- YNCK0010W: null, systematic mutation set PMID:24453985
- OTO1 (Oto1p): null, classical genetics PMID:25781884; reduction of function, classical genetics PMID:25781884
- ASF2: null, systematic mutation set PMID:12140549
- SMC5: null, classical genetics PMID:9090058
- GIP4: null, classical genetics PMID:1825988; null, systematic mutation set PMID:12140549
- FSH2: null, systematic mutation set PMID:12140549
- SUF11: null, systematic mutation set PMID:24453985
- YNCB0006W: null, systematic mutation set PMID:24453985
- RPB9: null, classical genetics PMID:1918023; null, systematic mutation set PMID:12140549
- RCO1: null, systematic mutation set PMID:12140549; null, classical genetics PMID:16286008
- RTT10: null, systematic mutation set PMID:12140549
- YNCL0004C: null, systematic mutation set PMID:24453985
- RKR1: null, systematic mutation set PMID:12140549; null, classical genetics PMID:17283062
- OTU2: null, systematic mutation set PMID:12140549; null, classical genetics PMID:16427015
- RPA12: null, systematic mutation set PMID:12140549
- UFO1: null, systematic mutation set PMID:12140549
- OXP1: null, systematic mutation set PMID:12140549
- PEX14: null, systematic mutation set PMID:12140549
- SUP7: null, systematic mutation set PMID:24453985
- REX2: null, classical genetics PMID:10716935; null, systematic mutation set PMID:12140549
- TRE2: null, classical genetics PMID:16456538
- RNH203: null, systematic mutation set PMID:12140549
- YJL152W: null, systematic mutation set PMID:12140549
- PPN1: null, systematic mutation set PMID:12140549
- BSC5: null, systematic mutation set PMID:12140549
- RAV2: null, systematic mutation set PMID:12140549
- ATG15: null, systematic mutation set PMID:12140549
- NOP13: null, classical genetics PMID:11452019; null, systematic mutation set PMID:12140549
- NFI1: null, systematic mutation set PMID:12140549
- PFK26: null, systematic mutation set PMID:12140549
- SLK19: null, systematic mutation set PMID:12140549
- SUP5: null, systematic mutation set PMID:24453985
- NAT1 (peptide alpha-N-acetyltransferase complex A subunit NAT1): null, classical genetics PMID:10454593; null, classical genetics PMID:10545125; null, systematic mutation set PMID:12140549
- AQY1: null, systematic mutation set PMID:12140549
- YML053C: null, homozygous diploid, systematic mutation set PMID:11470404; null, systematic mutation set PMID:12140549
- KTR4: null, systematic mutation set PMID:12140549
- SUF10: null, systematic mutation set PMID:24453985
- RAX2 (Rax2p): null, homozygous diploid, systematic mutation set PMID:11470404; null, systematic mutation set PMID:12140549
- SIA1: null, systematic mutation set PMID:12140549
- RSM25: null, systematic mutation set PMID:12140549
- GIM3: null, classical genetics PMID:9463374; null, systematic mutation set PMID:12140549
- ARL1: null, systematic mutation set PMID:12140549
- THR1: null, systematic mutation set PMID:12140549
- RPB4: null, systematic mutation set PMID:12140549
- UIP4: null, systematic mutation set PMID:12140549
- SAS4: null, systematic mutation set PMID:12140549
- TDA8: null, systematic mutation set PMID:12140549
- FRD1: null, systematic mutation set PMID:12140549
- PCI8: null, systematic mutation set PMID:12140549
- RPL35A: null, systematic mutation set PMID:12140549
- LRS4: null, systematic mutation set PMID:12140549
- DFP3: null, systematic mutation set PMID:12140549
- UAF30: null, systematic mutation set PMID:12140549; null, systematic mutation set PMID:20413493
- PPT2: null, systematic mutation set PMID:12140549
- UTR1: null, systematic mutation set PMID:12140549; null, classical genetics PMID:12727869; null, systematic mutation set PMID:20413493
- MRC1: null, systematic mutation set PMID:12140549
- DAK1 (dihydroxyacetone kinase): null, systematic mutation set PMID:12140549
- AIP1: null, classical genetics PMID:10231390; null, systematic mutation set PMID:12140549
- REV3: null, systematic mutation set PMID:12140549
- YDR442W: null, systematic mutation set PMID:12140549
- IZH4: null, classical genetics PMID:10028187; null, systematic mutation set PMID:12140549
- AVO2: null, systematic mutation set PMID:12140549
- MIG2: null, classical genetics PMID:8756637; null, systematic mutation set PMID:12140549
- CAT8: null, classical genetics PMID:7891685; null, systematic mutation set PMID:12140549
- YLF2 (Ylf2p): null, systematic mutation set PMID:12140549
- PDR17: null, systematic mutation set PMID:12140549
- ECM32: null, systematic mutation set PMID:12140549
- TIS11: null, classical genetics PMID:8890739; null, systematic mutation set PMID:12140549
- CNM67: null, classical genetics PMID:9571234; null, systematic mutation set PMID:12140549
- PRM15: null, systematic mutation set PMID:12140549
- YGL230C: null, homozygous diploid, systematic mutation set PMID:11470404; null, systematic mutation set PMID:12140549
- SET3: null, systematic mutation set PMID:12140549
- PEX2: null, systematic mutation set PMID:12140549
- STV1: null, classical genetics PMID:7514599; null, systematic mutation set PMID:12140549
- FLC1: null, systematic mutation set PMID:12140549; null, classical genetics PMID:16717099
- ALP1: null, systematic mutation set PMID:12140549
- AUA1: null, classical genetics PMID:8497191
- MCP1: null, systematic mutation set PMID:12140549
- SOE1: null, systematic mutation set PMID:24453985
- YNCB0001W: null, systematic mutation set PMID:24453985
- SOM1: null, systematic mutation set PMID:16510898
- PRP18: null, systematic mutation set PMID:12140549
- RAS2: null, classical genetics PMID:6327067; null, systematic mutation set PMID:12140549
- TOS1: null, systematic mutation set PMID:12140549
- LSO2 (Lso2p): null, systematic mutation set PMID:16510898
- RHB1 (putative GTPase RHB1): null, systematic mutation set PMID:12140549
- IRC23: null, systematic mutation set PMID:12140549
- SSP1: null, homozygous diploid, systematic mutation set PMID:11470404; null, systematic mutation set PMID:12140549
- RLM1: null, systematic mutation set PMID:12140549
- YIL060W: null, systematic mutation set PMID:12140549
- UBX7 (Ubx7p): null, systematic mutation set PMID:12140549
- DEF1: null, systematic mutation set PMID:12140549
- ATS1: null, classical genetics PMID:8144453; null, systematic mutation set PMID:12140549
- ACK1: null, systematic mutation set PMID:12140549
- YLR365W: null, systematic mutation set PMID:12140549
- HTD2: null, systematic mutation set PMID:12140549
- SCO2 (putative thioredoxin peroxidase SCO2): null, systematic mutation set PMID:12140549
- IOC2: null, systematic mutation set PMID:12140549; null, classical genetics PMID:12482963
- YNCB0011C: null, systematic mutation set PMID:24453985
- AKR1: null, systematic mutation set PMID:12140549
- TOS8: null, classical genetics PMID:10669874; null, systematic mutation set PMID:12140549
- YPR064W: null, systematic mutation set PMID:12140549
- ADD66: null, systematic mutation set PMID:12140549
- GNT1: null, systematic mutation set PMID:12140549
- BNA7: null, systematic mutation set PMID:12140549
- YNCL0051C: null, systematic mutation set PMID:24453985
- YEA4 (Yea4p): null, systematic mutation set PMID:12140549
- ERP5: null, systematic mutation set PMID:12140549
- YNCG0025C: null, systematic mutation set PMID:24453985
- SET4: null, homozygous diploid, systematic mutation set PMID:11470404; null, systematic mutation set PMID:12140549
- FIG1: null, systematic mutation set PMID:12140549
- GAG1: null, systematic mutation set PMID:12140549
- MFI2: null, systematic mutation set PMID:16510898
- MIG1: null, systematic mutation set PMID:12140549; null, classical genetics PMID:16199065
- GID7: null, systematic mutation set PMID:12140549
- EGT2: null, classical genetics PMID:9544246; null, systematic mutation set PMID:12140549
- CTF3: null, systematic mutation set PMID:12140549
- GIP3 (protein phosphatase regulator GIP3): null, systematic mutation set PMID:12140549; null, classical genetics PMID:11274415
- MIX23: null, systematic mutation set PMID:12140549
- YNCK0008W: null, systematic mutation set PMID:24453985
- YNCO0013C: null, systematic mutation set PMID:24453985
- POM34 (Pom34p): null, homozygous diploid, systematic mutation set PMID:11470404; null, systematic mutation set PMID:12140549; null, classical genetics PMID:16361228
- ILM1: null, systematic mutation set PMID:12140549
- YJR084W: null, systematic mutation set PMID:12140549
- PEP1: null, systematic mutation set PMID:12140549
- HXK1: null, systematic mutation set PMID:12140549
- YPK2: null, systematic mutation set PMID:12140549; null, classical genetics, mutant has no obvious growth phenotype or drug sensitivities PMID:12221112
- SPO20: null, systematic mutation set PMID:12140549
- SRS2: null, classical genetics PMID:1849857; null, systematic mutation set PMID:12140549
- CEP3: null, classical genetics PMID:11353088
- TPO4: null, systematic mutation set PMID:12140549
- YGK3: null, systematic mutation set PMID:12140549
- YHC3: null, classical genetics PMID:9753630; null, systematic mutation set PMID:12140549
- SNR72: null, classical genetics PMID:10024243
- YKL097C: null, systematic mutation set PMID:12140549
- AAP1: null, systematic mutation set PMID:12140549
- CIT2: null, systematic mutation set PMID:12140549
- YNCM0029C: null, systematic mutation set PMID:24453985
- YGR011W: null, systematic mutation set PMID:12140549
- PDL32: null, systematic mutation set PMID:12140549
- FBP26: null, systematic mutation set PMID:12140549
- CPT1 (diacylglycerol cholinephosphotransferase): null, classical genetics PMID:3029130; null, systematic mutation set PMID:12140549
- USO1: null, systematic mutation set PMID:20413493
- PDR3: null, systematic mutation set PMID:12140549
- SWC3: null, systematic mutation set PMID:12140549
- RDS2: null, classical genetics PMID:11353088; null, systematic mutation set PMID:12140549
- LEM3: null, classical genetics PMID:9544246
- YIL171W: null, systematic mutation set PMID:12140549
- DAT1: null, systematic mutation set PMID:12140549
- YHR180W: null, systematic mutation set PMID:12140549
- ENV11: null, homozygous diploid, systematic mutation set PMID:11470404; null, systematic mutation set PMID:12140549
- YNCI0004W: null, systematic mutation set PMID:24453985
- MKK1: null, systematic mutation set PMID:12140549
- SCS22: null, systematic mutation set PMID:12140549
- YML131W (uncharacterized protein): null, systematic mutation set PMID:12140549
- VPS61: null, systematic mutation set PMID:12140549
- AIM2: null, systematic mutation set PMID:12140549
- TOP1: null, systematic mutation set PMID:12140549
- ELP2 (Elongator subunit ELP2): null, systematic mutation set PMID:12140549
- MST1: null, systematic mutation set PMID:12140549
- SLX1: null, classical genetics PMID:10407271; null, systematic mutation set PMID:12140549
- SBH1: null, classical genetics PMID:8612571; null, systematic mutation set PMID:12140549; null, systematic mutation set PMID:16510898
- TMA19: null, systematic mutation set PMID:12140549
- RUD3: null, systematic mutation set PMID:12140549
- LHP1: null, systematic mutation set PMID:12140549
- CLN3: null, classical genetics PMID:3062366; null, systematic mutation set PMID:12140549
- BUB1: null, systematic mutation set PMID:12140549
- JNM1: null, systematic mutation set PMID:12140549
- ALG5: null, systematic mutation set PMID:12140549
- VPR1: null, systematic mutation set PMID:12140549
- PXP3: null, systematic mutation set PMID:12140549
- RPS9B (40S ribosomal protein uS4 RPS9B): null, systematic mutation set PMID:12140549
- YNCL0049C (tRNA-Leu): null, systematic mutation set PMID:24453985
- NDL1: null, systematic mutation set PMID:12140549; null, classical genetics PMID:15965467
- YNL179C: null, systematic mutation set PMID:12140549
- YCR102W-A: null, systematic mutation set PMID:12140549
- HHT2: null, systematic mutation set PMID:12140549
- YAF9: null, systematic mutation set PMID:12140549
- YMR194C-A: null, systematic mutation set PMID:12140549
- SFH5: null, systematic mutation set PMID:12140549
- YEL068C: null, systematic mutation set PMID:12140549
- YPL257W (uncharacterized protein): null, systematic mutation set PMID:12140549
- PEP3: null, systematic mutation set PMID:12140549
- GYP7: null, classical genetics PMID:10091609; null, systematic mutation set PMID:12140549
- RMT2: null, systematic mutation set PMID:12140549; null, classical genetics PMID:9873020
- ECT1: null, classical genetics PMID:9083101; null, systematic mutation set PMID:12140549
- YNCE0008C: null, systematic mutation set PMID:24453985
- YNCE0023W (tRNA-Val): null, systematic mutation set PMID:24453985
- CPP3: null, systematic mutation set PMID:16510898
- MAP1: null, systematic mutation set PMID:12140549
- YBR206W: null, systematic mutation set PMID:12140549
- ALD6: null, systematic mutation set PMID:12140549
- YVH1: null, classical genetics PMID:1334559; null, systematic mutation set PMID:12140549
- YDL129W: null, systematic mutation set PMID:12140549
- SEI1: null, systematic mutation set PMID:12140549
- YIL134C-A: null, systematic mutation set PMID:16510898
- TGL4: null, classical genetics PMID:10375630; null, systematic mutation set PMID:12140549
- MDS3: null, systematic mutation set PMID:12140549
- SLM1: null, systematic mutation set PMID:12140549; null, classical genetics PMID:17101780
- RBP95: null, systematic mutation set PMID:12140549
- MRPL13: null, systematic mutation set PMID:12140549
- PAT1: null, systematic mutation set PMID:12140549
- POA1: null, systematic mutation set PMID:12140549
- PLC1: null, classical genetics PMID:8383328; null, classical genetics PMID:8391635; null, classical genetics PMID:8395015; 1 more
- YRM1: null, classical genetics PMID:11353088; null, systematic mutation set PMID:12140549
- YSW1: null, homozygous diploid, systematic mutation set PMID:11470404; null, systematic mutation set PMID:12140549
- ECM11 (Ecm11p): null, systematic mutation set PMID:12140549
- RPS18A: null, systematic mutation set PMID:12140549
- ROD1: null, systematic mutation set PMID:12140549
- YPL261C (uncharacterized protein): null, systematic mutation set PMID:12140549
- TRM13: null, systematic mutation set PMID:12140549
